Gene set: GOBP_RRNA_CATABOLIC_PROCESS
Species: Homo sapiens
Database: MSigDB 2026.2.Hs, GO biological process
Description: rRNA catabolic process
Exact source: GO:0016075

Members (20):
DDX49, DEDD2, DIS3, DIS3L, ERN2, EXOSC4, EXOSC5, EXOSC6, EXOSC7, EXOSC8, EXOSC9, RIOK3, RNF10, SLFN12, SLFN12L, SLFN13, SLFN14, SLFN5, TRIR, XRN1
